Kinase: NEK2 (NIMA related kinase 2)
Species: Homo sapiens
Database: KEA3, STRING.bind library
Content: physical partners from STRING

Interacting proteins (206):
ACTR1A, AHI1, AJUBA, AKAP9, ALMS1, ANAPC1, ANAPC10, ANAPC11, ANAPC15, ANAPC16, ANAPC2, ANAPC4, ANAPC5, ANAPC7, ASPM, AURKA, AURKB, AURKC, B9D1, B9D2, BORA, BUB1, BUB1B, BUB3, C2CD3,
CC2D2A, CCP110, CDC16, CDC20, CDC23, CDC26, CDC27, CDK1, CDK11A, CDK11B, CDK5RAP2, CEP131, CEP135, CEP152, CEP162, CEP164, CEP192, CEP250, CEP290, CEP41, CEP43, CEP57, CEP63, CEP70, CEP72,
CEP76, CEP78, CEP83, CEP85, CEP89, CEP97, CETN2, CKAP5, CLASP1, CLASP2, CNBD2, CNTRL, CPAP, CPLANE2, CROCC, CSNK1D, CSNK1E, DCTN2, DCTN3, DIRAS1, DIRAS2, DIRAS3, DYNC1H1, DYNC1I2, DYNLL1,
ERAS, FAU, FBF1, FZR1, GEM, HAUS1, HAUS2, HAUS3, HAUS4, HAUS5, HAUS6, HAUS7, HAUS8, HMGA2, HMMR, HRAS, HSP90AA1, IQCB1, ISG15, KIF24, KIF2A, KIF2C, KRAS, LRRK2, MAD1L1,
MAD2L1, MAPK1, MAPRE1, MARK4, MKS1, MRAS, MZT1, MZT2A, MZT2B, NDC80, NDE1, NECAB3, NEDD1, NINL, NME7, NPHP1, NPHP4, NRAS, NUMA1, OASL, ODF2, OFD1, PAFAH1B1, PCM1, PCNT,
PLK1, PLK4, PPP1CA, PPP1CC, PPP1R42, PPP2R1A, PRKACA, PRKACB, PRKACG, PRKAR1A, PRKAR1B, PRKAR2A, PRKAR2B, PRKG2, PRKX, RAB11A, RAB12, RAB3IP, RALA, RALB, RAP1A, RAP1B, RAP2A, RAP2B, RAP2C,
RASD1, RASD2, RASL10A, RASL10B, RASL11A, RASL11B, RASL12, REM1, REM2, RERG, RERGL, RHEB, RHEBL1, RIT1, RIT2, RPGRIP1L, RPS27A, RRAD, RRAS, RRAS2, SCLT1, SDCCAG8, SFI1, SSNA1, TCTN1,
TCTN2, TCTN3, TMEM216, TMEM67, TPX2, TTBK2, TUBA1A, TUBA4A, TUBB, TUBB4A, TUBB4B, TUBG1, TUBG2, TUBGCP2, TUBGCP3, TUBGCP4, TUBGCP5, TUBGCP6, UBA52, UBB, UBBP4, UBC, UBD, UBE2C, UBE2D1,
UBE2E1, UBL4A, UBL4B, YWHAE, YWHAG, ZFAND4
